# constitutive heterochromatin formation

Organism: Candida dubliniensis CD36
Source: Gene Ontology annotations
Aspect: biological process
Evidence codes: IEA electronic annotation

The compaction of chromatin into heterochromatin, a conformation that is refractory to transcription and in that involves the methylation of histone H3K9. Constitutive heterochromatin cannot be converted back to euchromatin, the transcriptionally-active conformation.

Genes annotated directly (2):
- CDC68 (chromatin-remodeling protein): acts upstream of or within, IEA
- POB3 (FACT complex subunit): acts upstream of or within, IEA

Further genes annotated to more specific terms (4):
- HDA1 (histone deacetylase)
- HST2 (histone deacetylase)
- HST3 (NAD-dependent histone deacetylase)
- SIN3 (transcriptional regulator)

Identifier: GO:0140719
Synonyms: constitutive heterochromatin assembly
Parent terms: is a heterochromatin formation
Child terms with annotated genes: silent mating-type cassette heterochromatin formation (1); pericentric heterochromatin formation (3)
